Organism: Schizosaccharomyces pombe
Source: PomBase single-locus phenotype annotations

Genes whose perturbation gives this phenotype (4):
- ags1 (cell wall alpha-1,3-glucan synthase Ags1): ags1+ (wild_type, Knockdown, Substance quantification) PMID:22891259
- pmr1 (P-type calcium transport ATPase Pmr1): pmr1delta (deletion, Substance quantification) PMID:15470240; cps5-138 (partial_amino_acid_deletion, Not assayed or wild type, Substance quantification) PMID:15470240
- bgs4 (cell wall and secondary septum 1,6 branched 1,3-beta-glucan synthase catalytic subunit Bgs4): pbr1-6 (amino_acid_mutation, Not assayed or wild type, Substance quantification) PMID:21115488; sph1-1 (unknown, Not assayed or wild type, Substance quantification) PMID:2127797
- rho1 (Rho family GTPase Rho1): rho1-F40Y (amino_acid_mutation, Overexpression, Substance quantification) PMID:9372443; rho1-D121A (amino_acid_mutation, Overexpression, Substance quantification) PMID:9372443

Further genes annotated to more specific terms (4):
bgs3, gas1, gas2, ghs2

Phenotype: decreased cell wall galactomannan level
A cell phenotype observed in the vegetative growth phase of the life cycle in which the amount of galactomannan measured in the cell wall is lower than normal.
Identifier: FYPO:0002265
Synonyms: decreased cell wall galactomannan level during vegetative growth; reduced cell wall galactomannan level
Parent terms: is a decreased galactomannan level; is a decreased cell wall polysaccharide level
Child terms with annotated genes: galactomannan absent from cell wall (1); decreased cell wall (1->6)-beta-D-glucan level (4)
